Organism: Gallus gallus
Source: Gene Ontology annotations
Aspect: biological process
Evidence codes: IBA biological aspect of ancestor; IEA electronic annotation

Genes annotated directly (6):
- APOA1 (apolipoprotein AI): involved in, IBA; IEA
- APOA4 (apolipoprotein A4): involved in, IBA; IEA
- ABCA1 (ATP binding cassette subfamily A member 1): involved in, IBA; IEA
- APOA5 (apolipoprotein A5): involved in, IBA
- ABCG1 (ATP binding cassette subfamily G member 1): involved in, IEA
- ABCA7 (ATP binding cassette subfamily A member 7): involved in, IBA

GO term: phospholipid efflux
The directed movement of a phospholipid out of a cell or organelle.
Identifier: GO:0033700
Synonyms: phospholipid export
Parent terms: is a phospholipid transport
